Gene list: translation factor activity, RNA binding (GO:0008135)
Species: Caenorhabditis elegans
Database: WormEnrichr library GO Molecular Function AutoRIF
Set type: genes linked to the term through PubMed papers that mention both

Genes (40):
- age-1 (Phosphatidylinositol 3-kinase age-1)
- C25G6.3 (AMP-dependent synthetase/ligase domain-containing protein)
- daf-15 (Raptor N-terminal CASPase-like domain-containing protein)
- daf-16 (Forkhead box protein O)
- daf-2 (Insulin-like receptor subunit beta;Protein kinase domain-containing protein;receptor protein-tyrosine kinase)
- eef-1A.2 (Elongation factor 1-alpha)
- eftu-2 (Tr-type G domain-containing protein)
- elt-2 (Transcription factor elt-2)
- F46C5.9 (WD_REPEATS_REGION domain-containing protein)
- fbf-1 (Fem-3 mRNA-binding factor 1)
- fem-3 (Sex-determination protein fem-3)
- fog-1 (RRM domain-containing protein)
- fog-3 (Anti-proliferative protein domain-containing protein)
- fsn-1 (F-box/SPRY domain-containing protein 1)
- ges-1 (Gut esterase 1)
- gld-1 (Female germline-specific tumor suppressor gld-1)
- gld-2 (Poly(A) RNA polymerase gld-2;polynucleotide adenylyltransferase)
- gld-3 (Defective in germ line development protein 3)
- gld-4 (Poly(A) RNA polymerase gld-4)
- him-3 (HORMA domain-containing protein)
- iff-1 (Eukaryotic translation initiation factor 5A;Eukaryotic translation initiation factor 5A-1;Translation elongation factor IF5A C-terminal domain-containing protein)
- iff-2 (Eukaryotic translation initiation factor 5A-2)
- lin-3 (EGF-like domain-containing protein;Protein lin-3)
- lin-33 (Ras-associating domain-containing protein)
- mex-5 (Zinc finger protein mex-5)
- mex-6 (Zinc finger protein mex-6)
- mrp-1 (ABC-type glutathione-S-conjugate transporter)
- oxi-1 (Ubiquitin-protein ligase E3B)
- pab-1 (Polyadenylate-binding protein)
- pgl-1 (Guanyl-specific ribonuclease pgl-1)
- pha-4 (Defective pharyngeal development protein 4)
- pmk-1 (Mitogen-activated protein kinase pmk-1)
- pos-1 (RNA-binding protein pos-1)
- rei-1 (Guanine nucleotide exchange factor rei-1)
- skn-1 (BZIP domain-containing protein;Protein skinhead-1)
- smo-1 (Small ubiquitin-related modifier)
- sup-26 (RRM domain-containing protein)
- tbx-2 (T-box protein 2)
- tra-2 (Sex-determining transformer protein 2)
- ubc-9 (SUMO-conjugating enzyme UBC9)
